# oocyte differentiation (GO:0009994)

Organism: Drosophila melanogaster
Source: FlyEnrichr library GO Biological Process GeneRIF
Set type: genes linked to the term through PubMed papers that mention both

Genes (15):
- Acf (ATP-dependent chromatin assembly factor large subunit)
- brm (brahma)
- cup (cup)
- grk (gurken)
- kay (kayak)
- mir-980 (mir-980 stem loop)
- Nbr (Nibbler)
- osk (oskar)
- piwi (P-element induced wimpy testis)
- Ptp61F (Protein tyrosine phosphatase 61F)
- Rbfox1 (RNA-binding Fox protein 1)
- sgg (shaggy)
- shot (short stop)
- Stat92E (Signal-transducer and activator of transcription protein at 92E)
- vas (vasa)
